# endoplasmic reticulum-endosome membrane contact site

Organism: Mus musculus
Source: Gene Ontology annotations
Aspect: cellular component
Evidence codes: IBA biological aspect of ancestor; IDA direct assay; IEA electronic annotation; ISO sequence orthology; ISS sequence or structural similarity

A contact site between the endoplasmic reticulum membrane and the endosome membrane.

Genes annotated directly (10):
- Vapa (vesicle-associated membrane protein, associated protein A): is active in, IEA; ISO
- Pdzd8 (PDZ domain containing 8): is active in, IDA PMID:32917905; IEA; ISO | located in, IEA
- Mospd2 (motile sperm domain containing 2): is active in, IBA | located in, ISO
- Osbpl1a (oxysterol binding protein-like 1A): is active in, IEA; ISO
- Osbpl10 (oxysterol binding protein-like 10): is active in, IEA; ISO
- Osbpl9 (oxysterol binding protein-like 9): is active in, ISO
- Tmcc1 (transmembrane and coiled coil domains 1): located in, ISS; IEA; ISO
- Stard3 (StAR related lipid transfer domain containing 3): is active in, IBA; ISO | located in, ISS; IEA; ISO
- Stard3nl (STARD3 N-terminal like): is active in, IBA | located in, ISS; IEA; ISO
- Zfyve27 (zinc finger, FYVE domain containing 27): is active in, IDA PMID:32917905; ISO

Identifier: GO:0140284
Synonyms: ER-endosome membrane contact site
Parent terms: is a endoplasmic reticulum-endolysosomal membrane contact site
